Compound: Fipexide hydrochloride
Species: Homo sapiens
Database: DSigDB
Evidence: PubChem bioassay activity

Targets (10):
- CYP19A1 (cytochrome P450 family 19 subfamily A member 1)
- ABCB1 (ATP binding cassette subfamily B member 1)
- GNAI1 (G protein subunit alpha i1)
- AR (androgen receptor): Potency 48.9662 uM
- LYPLA2 (lysophospholipase 2)
- RGS12 (regulator of G protein signaling 12)
- CYP3A4 (cytochrome P450 family 3 subfamily A member 4): Potency 1.5849 uM
- ESR1 (estrogen receptor 1): Potency 61.1306 uM; ER Potency (uM) 61.1306 uM
- NFE2L2 (NFE2 like bZIP transcription factor 2): Potency 15.3553 uM; Ratio Potency (uM) 15.3553 uM; Potency 29.847 uM
- GPR183 (G protein-coupled receptor 183)
